Disease: Kearns-Sayre syndrome
Species: Rattus norvegicus
Database: Alliance of Genome Resources disease annotations
Description: A chronic progressive external ophthalmoplegia characterized by progressive external ophthalmoplegia, pigmentary retinopathy, and one or more of heart block, cerebellar ataxia, or a cerebrospinal fluid protein level above 100 mg/dl, that has material basis in deletion of mitochondrial DNA. Onset is before 20 years of age.
Identifier: DOID:12934
Synonyms: chronic progressive external ophthalmoplegia with myopathy; CPEO with myopathies; CPEO with myopathy; CPEO with ragged-red fibers; Kearn Sayre Mitochondrial Cytopathy; Kearns-Sayre Mitochondrial Cytopathy
Parent terms: is a cardiomyopathy; is a retinitis pigmentosa; is a chronic progressive external ophthalmoplegia; is a syndrome; is a Mitochondrial Cytopathy
Evidence codes: IEA electronic annotation

Associated genes (1):
- Tfam (transcription factor A, mitochondrial): implicated via orthology, IEA based on Tfam (Mmu)
